Organism: Homo sapiens
Source: ChEA3, ARCHS4 co-expression library
Content: the 300 genes whose expression follows the factor's most closely across public RNA-seq samples

Co-expressed genes (300):
CHCHD10 SAMD11 TBX1 TLX2 MRPS12 KIF26A ZNF503 MAZ SMO FOXF2 HOXD13 ZNF703 PSENEN HES4 PHOX2A LRRC61 FOXC1 SKOR2 SENP3 CDT1 MYCN HAND2 LRP3 ZNF768 FBXL19
NCLN RPL27 RAC3 SLC25A10 GFRA2 MBD3 FBRSL1 HOXC4 ENTREP3 TMEM132E TELO2 PNMA6A NKX2-5 DCXR HOXD11 ZNF282 HSPBP1 CCHCR1 ADRA2C ZNF598 CSNK1E DDX54 PRMT7 NAA10 GAL
NT5DC2 CCDC106 SHD ALYREF E2F1 SOX12 PODXL2 NELFB IRF2BP1 RNF187 H1-10 PKN3 UBE2S RNF40 CDKN2A ISL2 RPS2 LMNB2 NT5C3B H2AX ELP5 SF3A2 P2RY11 PHOX2B SP8
GPRIN1 CKB STAU1 UBE2M NPAS1 MNX1 CBX2 TLX3 POLRMT ZNF219 DNPH1 CHRNA3 B4GALNT4 GPSM1 CAPN15 C1QL1 MYBL2 IRS4 MTA1 RIMS4 FNDC10 RANGAP1 PRRT4 PGAM5 IRAK1
CDK16 ZNF358 DUS1L FAM171A2 SMG5 ZMYND19 MYBBP1A SAPCD2 NRARP MRPL12 SLC33A2 SRM NLGN2 ATAD3A NBAS CDC34 TBC1D10B WDR77 STRN4 CEP131 HOXD9 PRDM13 EML5 DHX30 HOXA11
PDXP RRP1 CEP170B DDX1 PKMYT1 JMJD8 LRFN1 AMOT PIK3R2 KIF7 TRIP6 ZNF787 PTMS EEF2 ZNF580 TRIM28 FOXO6 CDC25A PRPF19 HOXC9 ZNF777 PROSER2 ZIC5 PTOV1 RBM42
RECQL4 UNC5B ECI1 KCTD17 SLC25A1 LOC102724560 NPM3 ADGRL1 TMEM201 ISYNA1 SETD1A DPH2 JADE3 THOP1 RPL39P29 MANEAL TTLL12 HMG20B TMEM161A CHERP HEY1 SCRIB WDR5 SBF1 MYPOP
KLF16 SNAPC4 POLD1 INSM2 PRPH HOXD10 PARP1 IRX6 MIF SCARF2 DQX1 HCFC1 HS3ST3A1 SCAF1 UNC5C MCRIP1 IQGAP3 SNRPA APOD NR2F6 GPS1 RPRM UBQLN4 SLC6A2 TPRN
INO80E MZT2B CCT3 TMUB1 GIPC1 PELP1 BOP1 C1QL4 PTPRU CLN6 BTBD2 CHAF1A STK11 NXPH4 GOLGA2P7 TRAP1 PYCR1 NME3 MTND1P23 JMJD4 LRRC45 ZNF205 AMH DHX37 ANKRD13B
WDR18 RAB5C SAC3D1 PRRC2A FBF1 HNRNPAB ZNF512B FZD9 TBKBP1 SSRP1 COMTD1 B4GALT2 NME2 SOX8 DIPK1B CLPP RPS15 PRRC2B MMD2 RPS10 RPS2P46 MARCKSL1 PRCC OR4C11 PRR22
MRPS16 SCD5 WIZ OLIG2 PPP1R14B SMARCA4 TMEM139 RPUSD1 CTU1 STUB1 MRPL23 GIT1 NUP205 SAMD1 AP3D1 U2AF2 DVL1 LHFPL3 BARX1 REEP2 HTRA1 NKD2 THAP7 POLD2 FKBP4
KDM5C PES1 RCOR2 IGKV2D-14 PPP1R35 CENPB GTF3C1 UTS2R PKD1P1 FOXK2 ALX4 WASF5P DOK4 CARM1 TAOK2 WNT3A KLRG2 ADCK2 ERF CLUH PHB2 RRP1B TNR KLHL17 DHFR

Transcription factor: HMX1 (H6 family homeobox 1)
